microRNA set: Ctnnb1
Species: Mus musculus
Database: miEAA, TransmiR Transcription factors precursor

microRNAs (7):
mmu-mir-101c, mmu-mir-211, mmu-mir-23b, mmu-mir-24-1, mmu-mir-27b, mmu-mir-6236, mmu-mir-6405
